Set: PMC5823598 F1
Species: Homo sapiens
Database: Enrichr library PFOCR Pathways 2023
Study: PMC5823598
Set type: genes read from a pathway figure of a published paper
Resource: https://pfocr.wikipathways.org/

Genes (38):
RRAGA, PRKAA2, CDC73, RPTOR, ATG12, MOGS, RRAGC, RHOD, RRAGB, TNS1, PLEK, GTF3C2, RRAGD, ATG7, MKNK2, UNK, IGF2, FLCN, RICTOR, NGDN, VPS41, ULK3, STAT6, PREX2, NRAS,
MAF1, RPS6KB1, PDK2, RHEB, STK38, DMD, MEFV, FOXP2, PRKAA1, BYSL, TELO2, GH2, VPS18
